Gene list: Blonde hair
Species: Homo sapiens
Database: Enrichr library DisGeNET
Set type: genes associated with a disease
Resource: https://www.disgenet.org

Genes (12):
- PDE4D (phosphodiesterase 4D)
- UBE3A (ubiquitin protein ligase E3A)
- ESCO2 (establishment of sister chromatid cohesion N-acetyltransferase 2)
- UBR1 (ubiquitin protein ligase E3 component n-recognin 1)
- LPAR6 (lysophosphatidic acid receptor 6)
- UROC1 (urocanate hydratase 1)
- TYR (tyrosinase)
- TP63 (tumor protein p63)
- AP3B1 (adaptor related protein complex 3 subunit beta 1)
- RMRP (RNA component of mitochondrial RNA processing endoribonuclease)
- PAH (phenylalanine hydroxylase)
- SLC17A5 (solute carrier family 17 member 5)
